# protein/peptide modification: decreased (sulfometuron methyl)

Organism: Saccharomyces cerevisiae S288C
Source: Saccharomyces Genome Database phenotype annotations

Genes whose perturbation gives this phenotype (1):
- XRN1 (chromatin-binding exonuclease XRN1): null, classical genetics, reduced eIF2α phosphorylation under amino-acid starvation conditions induced by treatment with sulfo PMID:38440860

Parent terms: is a protein/peptide modification: decreased
